GAD Gene-Disease Associations
Organism: Homo sapiens
Source: Harmonizome
Gene-disease associations curated from genetic association studies

premature rupture of membranes: MMP8
  Premature rupture of membranes (PROM) is a condition which occurs in pregnancy when the amniotic sac ruptures more than an hour before the onset of labor. (Human Phenotype Ontology, HP_0001788)
nasal polyps; recurrence; rhinitis; sinusitis: MMP2, TNF, TNFAIP3, TNFAIP6
  disease cluster belonging to disease group immune (Genetic Association Database)
alcohol dependency: ADH1B, ADH1C, ALDH2, OPRM1
  disease cluster belonging to disease group chemdependency (Genetic Association Database)
autoimmune diseases; behcet syndrome: PTPN22
  disease cluster belonging to disease group immune (Genetic Association Database)
ovarian cancer and endometriosis: GALT
  disease cluster belonging to disease group cancer (Genetic Association Database)
body mass; diabetes, type 2; glucose tolerance; insulin: BCHE
  disease cluster belonging to disease group metabolic (Genetic Association Database)
calcium oxalate stones: CALCR
  disease cluster belonging to disease group other (Genetic Association Database)
atopy (total & specific ige): IL13
  disease cluster belonging to disease group immune (Genetic Association Database)
pregnancy complications, hematologic; puerperal disorders; venous thrombosis: F5
  disease cluster belonging to disease group reproduction (Genetic Association Database)
chronic renal failure; diabetes mellitus, insulin-dependent; diabetes mellitus, type 1; diabetic nephropathies; diabetic nephropathy; hypertension; kidney failure, chronic: GSTM1, GSTT1
  disease cluster belonging to disease group unknown (Genetic Association Database)
type iii hyperlipoproteinemia: APOC2, APOE
  disease cluster belonging to disease group metabolic (Genetic Association Database)
body weight; diabetes mellitus type ii; diabetes mellitus, type 2; glucose intolerance; metabolic syndrome x: IGF1R
  disease cluster belonging to disease group metabolic (Genetic Association Database)
cell-surface b7 expression; cytokine production: IFNG, IL10, IL6, TGFB1, TNF
  disease cluster belonging to disease group unknown (Genetic Association Database)
thrombocytopenia; thrombosis: ITGB3
  disease cluster belonging to disease group hematological (Genetic Association Database)
alpha-thalassemia; beta-thalassemia; glucosephosphate dehydrogenase deficiency: G6PD
  disease cluster belonging to disease group hematological (Genetic Association Database)
lymphoproliferative disorders; thrombosis: MTHFR
  disease cluster belonging to disease group unknown (Genetic Association Database)
conjunctival neoplasms; melanoma; melanosis; nevus, pigmented; uveal neoplasms: GNAQ
  disease cluster belonging to disease group cancer (Genetic Association Database)
abortion, habitual; thrombophilia: F2, F5, FGB, ITGB3, MTHFR
  disease cluster belonging to disease group reproduction (Genetic Association Database)
lupus erythematosus, systemic; pneumonia, pneumocystis; pneumonia, pneumocystis carinii; systemic lupus erythematosus: NAT2
  disease cluster belonging to disease group immune (Genetic Association Database)
adenomatous polyposis coli; colonic neoplasms; rectal neoplasms: APC
  disease cluster belonging to disease group cancer (Genetic Association Database)
diabetic nephropathy; retinopathy, diabetic: VEGFA
  disease cluster belonging to disease group metabolic (Genetic Association Database)
chromosome aberrations; chromosome abnormality; chronic lymphocytic leukemia; leukemia, lymphocytic, chronic, b-cell: ATM, IGH, IRF4, PRKD2, TP53
  disease cluster belonging to disease group cancer (Genetic Association Database)
left ventricular mass; renin activity: ADD1
  disease cluster belonging to disease group cardiovascular (Genetic Association Database)
alcohol elimination: ADH1B, ADH1C
  disease cluster belonging to disease group metabolic (Genetic Association Database)
cardiomyopathy, dilated; coxsackievirus infections: CXADR
  disease cluster belonging to disease group cardiovascular (Genetic Association Database)
body mass; cholesterol, hdl; insulin; folate; homocysteine: MTR
  disease cluster belonging to disease group metabolic (Genetic Association Database)
carotid and femoral artery stiffness: ACE, ADD1, CYP11B2
  disease cluster belonging to disease group cardiovascular (Genetic Association Database)
isolated congenital pituitary hypoplasia and septo-optic dysplasia: HESX1
  disease cluster belonging to disease group other (Genetic Association Database)
diabetes mellitus, type 2; metabolic syndrome x: TNMD
  disease cluster belonging to disease group metabolic (Genetic Association Database)
arteriosclerosis; hyperhomocysteinemia; retinal vein occlusion: MTHFR
  disease cluster belonging to disease group cardiovascular (Genetic Association Database)
